# Fetal Development-L2-Muscle-Stromal Cells

Organism: Homo sapiens
Source: Enrichr library Azimuth 2023
Set type: marker genes of a cell type
Resource: https://azimuth.hubmapconsortium.org/

Genes (9):
- CDH18 (cadherin 18)
- COL1A1 (collagen type I alpha 1 chain)
- COL1A2 (collagen type I alpha 2 chain)
- COL5A2 (collagen type V alpha 2 chain)
- DCN (decorin)
- DLK1 (delta like non-canonical Notch ligand 1)
- FNDC1 (fibronectin type III domain containing 1)
- POSTN (periostin)
- RP11-554D15.1
